# TG(20:3(5Z,8Z,11Z)/20:3(5Z,8Z,11Z)/20:3(5Z,8Z,11Z))

Organism: Homo sapiens
Source: Harmonizome dataset HMDB Metabolites of Enzymes
Set type: metabolite
Association: protein-metabolite associations by manual literature curation
Measurement: association by literature curation

Genes (34):
APOC3, CETP, MTTP, LIPA, LIPG, PLB1, PNLIPRP2, DGAT1, APOA5, MGLL, CD36, CPT1B, APOA4, MOGAT2, APOA1, LIPF, APOB, PNLIPRP1, MOGAT1, DGAT2, PNPLA4, CPT2, CES1, LIPC, LPL,
PNPLA3, MOGAT3, SLC27A1, P4HB, PNLIP, CPT1A, CEL, LIPE, APOE

Link: http://www.hmdb.ca/metabolites/HMDB51085
